Carcinoma Acinar Cell
Homo sapiens, miEAA, miRWalk Diseases mature

microRNAs (2):
hsa-miR-21-5p, hsa-miR-143-3p
